Gene list: Peripheral Neuropathy
Species: Homo sapiens
Database: Enrichr library GeDiPNet 2023
Set type: genes associated with a disease
Resource: http://gedipnet.bicnirrh.res.in/

Genes (18):
- BRAF (B-Raf proto-oncogene, serine/threonine kinase)
- NGLY1 (N-glycanase 1)
- DNAJB5 (DnaJ heat shock protein family (Hsp40) member B5)
- ABCC6 (ATP binding cassette subfamily C member 6)
- QRICH1 (glutamine rich 1)
- COX6A1 (cytochrome c oxidase subunit 6A1)
- KIF1A (kinesin family member 1A)
- PEX5 (peroxisomal biogenesis factor 5)
- PEX11B (peroxisomal biogenesis factor 11 beta)
- TPI1 (triosephosphate isomerase 1)
- PMP2 (peripheral myelin protein 2)
- IARS2 (isoleucyl-tRNA synthetase 2, mitochondrial)
- TYMP (thymidine phosphorylase)
- CHRNG (cholinergic receptor nicotinic gamma subunit)
- LMNA (lamin A/C)
- SPTLC3 (serine palmitoyltransferase long chain base subunit 3)
- ATAD3A (ATPase family AAA domain containing 3A)
- NEFL (neurofilament light chain)
